Organism: Homo sapiens
Source: MSigDB 2026.2.Hs, GO biological process

Members (25):
CBLN3 BDNF F2R C1QL2 GRID1 SLITRK5 EFNB3 PLAT C1QL1 CNR2 CNRIP1 CBLN1 NRXN1 GRID2 NRXN3 FAAH C1QTNF3 GUCY1A1 NTRK2 C1QL3 CBLN4 IGSF21 SYT4 C1QL4 CBLN2

Gene list: GOBP_TRANS_SYNAPTIC_SIGNALING_MODULATING_SYNAPTIC_TRANSMISSION
trans-synaptic signaling, modulating synaptic transmission
Exact source: GO:0099550
